HLCS-IT1
Homo sapiens, Enrichr library lncHUB lncRNA Co-Expression

Set type: genes whose expression correlates most with the named gene across public RNA-seq samples
Resource: https://amp.pharm.mssm.edu/lnchub/

Genes (100):
- ZNF808 (zinc finger protein 808)
- ETDC (embryonic testis differentiation homolog C)
- RC3H1 (ring finger and CCCH-type domains 1)
- TAS2R3 (taste 2 receptor member 3)
- CCDC7 (coiled-coil domain containing 7)
- SPDYE6 (speedy/RINGO cell cycle regulator family member E6)
- ARL17A (ARF like GTPase 17A)
- H2BC18 (H2B clustered histone 18)
- NBPF19 (NBPF member 19)
- TET2 (tet methylcytosine dioxygenase 2)
- AGO3 (argonaute RISC catalytic component 3)
- SPDYE2 (speedy/RINGO cell cycle regulator family member E2)
- DNAH14 (dynein axonemal heavy chain 14)
- ZNF451 (zinc finger protein 451)
- TAS2R30 (taste 2 receptor member 30)
- ZNF891 (zinc finger protein 891)
- ZNF717 (zinc finger protein 717)
- PRSS48 (serine protease 48)
- TNRC6B (trinucleotide repeat containing adaptor 6B)
- HMBOX1 (homeobox containing 1)
- ZNF236 (zinc finger protein 236)
- SMG1 (SMG1 nonsense mediated mRNA decay associated PI3K related kinase)
- ZBED6 (zinc finger BED-type containing 6)
- POU5F2 (POU domain class 5, transcription factor 2)
- SPDYE21 (speedy/RINGO cell cycle regulator family member E21)
- SHPRH (SNF2 histone linker PHD RING helicase)
- OR1L4 (olfactory receptor family 1 subfamily L member 4)
- INO80D (INO80 complex subunit D)
- EBLN2 (endogenous Bornavirus like nucleoprotein 2)
- UBN2 (ubinuclein 2)
- KMT2C (lysine methyltransferase 2C)
- ZNF460 (zinc finger protein 460)
- ZBTB37 (zinc finger and BTB domain containing 37)
- LCOR (ligand dependent nuclear receptor corepressor)
- ANKAR (ankyrin and armadillo repeat containing)
- MYSM1 (Myb like, SWIRM and MPN domains 1)
- WDR27 (WD repeat domain 27)
- RBM15 (RNA binding motif protein 15)
- ZNF841 (zinc finger protein 841)
- VPS13B (vacuolar protein sorting 13 homolog B)
- ELOA3BP (elongin A3 family member B, pseudogene)
- BLTP1 (bridge-like lipid transfer protein family member 1)
- TYW5 (tRNA-yW synthesizing protein 5)
- ZNF124 (zinc finger protein 124)
- USF3 (upstream transcription factor family member 3)
- ANKRD36B (ankyrin repeat domain 36B)
- USP17L7 (ubiquitin specific peptidase 17 like family member 7)
- NKTR (natural killer cell triggering receptor)
- GJA9 (gap junction protein alpha 9)
- ANKRD36 (ankyrin repeat domain 36)
- NOTCH2NLA (notch 2 N-terminal like A)
- ZNF26 (zinc finger protein 26)
- BIRC6 (baculoviral IAP repeat containing 6)
- OR1L6 (olfactory receptor family 1 subfamily L member 6)
- PHC3 (polyhomeotic homolog 3)
- ALMS1 (ALMS1 centrosome and basal body associated protein)
- ZNF417 (zinc finger protein 417)
- SPATA31G1 (SPATA31 subfamily G member 1)
- GDAP2 (ganglioside induced differentiation associated protein 2)
- ZNF81 (zinc finger protein 81)
- BTBD18 (BTB domain containing 18)
- TAS2R20 (taste 2 receptor member 20)
- SPDYE1 (speedy/RINGO cell cycle regulator family member E1)
- ADAM20 (ADAM metallopeptidase domain 20)
- ZNF587B (zinc finger protein 587B)
- C11orf65 (chromosome 11 open reading frame 65)
- ELOA3DP (elongin A3 family member D, pseudogene)
- OCLM
- ZNF814 (zinc finger protein 814)
- TAS2R4 (taste 2 receptor member 4)
- TAS2R50 (taste 2 receptor member 50)
- ZNF805 (zinc finger protein 805)
- ASH1L (ASH1 like histone lysine methyltransferase)
- ARID2 (AT-rich interaction domain 2)
- GPR52 (G protein-coupled receptor 52)
- TAS2R19 (taste 2 receptor member 19)
- SPDYE5 (speedy/RINGO cell cycle regulator family member E5)
- CEP350 (centrosomal protein 350)
- ANKRD61 (ankyrin repeat domain 61)
- PBOV1 (prostate and breast cancer overexpressed 1)
- HELZ (helicase with zinc finger)
- CHD2 (chromodomain helicase DNA binding protein 2)
- GCNT7 (glucosaminyl (N-acetyl) transferase family member 7)
- ELOA3P (elongin A3, pseudogene)
- TAS2R13 (taste 2 receptor member 13)
- ANKRD36C (ankyrin repeat domain 36C)
- LRRC37A (leucine rich repeat containing 37A)
- BRWD1 (bromodomain and WD repeat domain containing 1)
- SPDYE16 (speedy/RINGO cell cycle regulator family member E16)
- SPDYE2B (speedy/RINGO cell cycle regulator family member E2B)
- ZNF852 (zinc finger protein 852)
- ATAD2B (ATPase family AAA domain containing 2B)
- TSSK4 (testis specific serine kinase 4)
- ZNF407 (zinc finger protein 407)
- TAS2R46 (taste 2 receptor member 46)
- ZNF782 (zinc finger protein 782)
- BAZ2B (bromodomain adjacent to zinc finger domain 2B)
- BDP1 (BDP1 general transcription factor IIIB subunit)
- MGA (MAX dimerization protein MGA)
- TAS2R31 (taste 2 receptor member 31)
